chondroitin sulfate proteoglycan biosynthetic process (GO:0050650)
Mus musculus, miEAA, GO Annotations indirect mature

microRNAs (39):
- mmu-miR-133a-3p
- mmu-miR-15a-5p
- mmu-miR-18a-5p
- mmu-miR-1a-3p
- mmu-miR-210-5p
- mmu-miR-25-3p
- mmu-miR-29a-3p
- mmu-miR-29b-3p
- mmu-miR-3065-5p
- mmu-miR-3084-3p
- mmu-miR-3090-5p
- mmu-miR-32-5p
- mmu-miR-329-3p
- mmu-miR-335-3p
- mmu-miR-338-5p
- mmu-miR-340-5p
- mmu-miR-346-3p
- mmu-miR-362-3p
- mmu-miR-362-5p
- mmu-miR-363-3p
- mmu-miR-367-3p
- mmu-miR-374b-5p
- mmu-miR-425-5p
- mmu-miR-466f-3p
- mmu-miR-466i-3p
- mmu-miR-466l-3p
- mmu-miR-466q
- mmu-miR-467f
- mmu-miR-494-3p
- mmu-miR-590-3p
- mmu-miR-6380
- mmu-miR-669c-3p
- mmu-miR-676-3p
- mmu-miR-6934-3p
- mmu-miR-7036a-3p
- mmu-miR-7052-3p
- mmu-miR-7211-5p
- mmu-miR-92a-3p
- mmu-miR-92b-3p
